Organism: Caenorhabditis elegans
Source: WormEnrichr library Anatomic Associations WormBase 2018
Set type: genes associated with an anatomical structure

Genes (55):
pkc-1 ttx-7 nhr-36 msi-1 tax-6 aho-3 dpy-14 egl-2 tax-2 tbb-4 nlp-7 pde-1 ugt-50 nlp-21 nhr-38 cng-3 pnc-1 bra-1 mapk-15 ntc-1 cank-26 gcy-8 gcy-18 ceh-14 gcy-23
gcy-29 dyf-11 gpc-1 plc-1 eat-4 kin-29 dbl-1 Y55D5A.1 spin-3 dgk-3 dac-1 lin-4 zig-5 pde-5 mir-791 tba-9 pkc-2 inx-19 shn-1 flp-6 ttx-1 srab-4 nphp-1 pde-2 oig-8
srtx-1 crh-1 daf-25 ncs-1 dkf-2

Gene list: AFDL(WBbt:0003993)
